primary spontaneous pneumothorax
Saccharomyces cerevisiae S288C, Alliance of Genome Resources disease annotations

A pneumothorax that is characterized by an abnormal accumulation of air in the space between the lungs and the chest cavity that can result in the partial or complete collapse of a lung.

Identifier: DOID:0080218
Synonyms: familial spontaneous pneumothorax
Parent terms: is a pneumothorax
Evidence codes: IEA electronic annotation

Associated genes (1):
- LST7 (Lst7p): implicated via orthology, IEA based on FLCN (Hsa)
